# essential tremor 4

Organism: Xenopus tropicalis
Source: Alliance of Genome Resources disease annotations
Evidence codes: IEA electronic annotation

An essential tremor that has material basis in heterozygous mutation in FUS on chromosome 16p11.2.

Associated genes (1):
- fus (FUS RNA binding protein): implicated via orthology, IEA based on FUS (Hsa)

Identifier: DOID:0111431
Synonyms: ETM4; hereditary essential tremor 4
Parent terms: is a autosomal dominant disease; is a essential tremor
